Organism: Candida dubliniensis CD36
Source: Gene Ontology annotations
Aspect: biological process
Evidence codes: IEA electronic annotation

Genes annotated directly (1):
- CDC28 (cyclin-dependent serine/threonine-protein kinase): acts upstream of or within, IEA

GO term: negative regulation of mitotic telomere tethering at nuclear periphery
Any process that stops, prevents or reduces the frequency, rate or extent of mitotic telomere tethering at nuclear periphery.
Identifier: GO:1904537
Synonyms: down regulation of mitotic telomere tethering at nuclear periphery; down-regulation of mitotic telomere tethering at nuclear periphery; downregulation of mitotic telomere tethering at nuclear periphery
Parent terms: is a negative regulation of biological process; is a regulation of mitotic telomere tethering at nuclear periphery
Regulates: negatively regulates mitotic telomere tethering at nuclear periphery
